microRNA: mmu-miR-1251-3p
Species: Mus musculus
Database: DIANA-TarBase v9

Targets supported by HITS-CLIP (1):
- Otud4 (OTU domain containing 4)
